Disease: essential tremor
Species: Rattus norvegicus
Database: Alliance of Genome Resources disease annotations
Description: A movement disorder that causes involuntary tremors, especially in the hands. It occurs alone without other neurological signs and symptoms.
Identifier: DOID:4990
Synonyms: benign essential tremor; benign essential tremors; essential tremors; familial tremor; familial tremors; hereditary essential tremor
Parent terms: is a Tremor
Child terms with annotated genes: essential tremor 1 (1); essential tremor 4 (2); essential tremor 5 (1)
Evidence codes: IDA direct assay; IEA electronic annotation; IGI genetic interaction; IMP mutant phenotype

Associated genes (9):
- Aspa (aspartoacylase): implicated, IGI (Aspa<em34Kyo>) PMID:32507787
- Drd3 (dopamine receptor D3): implicated, IDA PMID:26459182 | implicated via orthology, IEA based on DRD3 (Hsa)
- Fus (Fus RNA binding protein): implicated via orthology, IEA based on FUS (Hsa)
- Fusl1 (Fus RNA binding protein like 1): implicated via orthology, IEA based on FUS (Hsa)
- Hcn1 (hyperpolarization-activated cyclic nucleotide-gated potassium channel 1): implicated, IGI (Hcn1<em1Kyo>) PMID:32507787
- Hnmt (histamine N-methyltransferase): implicated via orthology, IEA based on HNMT (Hsa)
- Kcnn2 (potassium calcium-activated channel subfamily N member 2): implicated, IMP PMID:28917524; IMP (Kcnn2<Trdk>) PMID:28917524
- Kcns2 (potassium voltage-gated channel, modifier subfamily S, member 2): implicated via orthology, IEA based on KCNS2 (Hsa)
- Mapt (microtubule-associated protein tau): implicated via orthology, IEA based on MAPT (Hsa)

Further genes annotated to more specific terms (1):
Tenm4
